# Porokeratosis, Disseminated Superficial Actinic, 3

Organism: Rattus norvegicus
Source: Rat Genome Database disease ontology annotations
Evidence codes: ISO sequence orthology

Porokeratosis is a rare skin disorder characterized by one or more annular plaques with a surrounding raised horny border that spreads centrifugally. Variants of porokeratosis have been described that differ in morphologic shapes, distribution, and clinical course. However, several families with expression of more than one variant of porokeratosis among members, and individuals expressing more than one variant, have been reported, suggesting that the distinctions among these variants may be artificial. Disseminated superficial actinic porokeratosis (DSAP) is the most common subtype of porokeratosis. It is characterized by multiple small, annular, anhidrotic, keratotic lesions that are located predominantly on sun-exposed areas of the skin, such as the face, neck, and distal limbs. The lesions typically begin to develop in adolescence and reach near-complete penetrance by the third or fourth decade of life. POROK5 maps to chromosome 1p31. (OMIM)

Genes annotated directly (1):
- Mvk (mevalonate kinase): ISO from ClinVar

Identifier: DOID:9004920
Synonyms: DSAP3; POROK5; POROKERATOSIS 5, DISSEMINATED SUPERFICIAL ACTINIC TYPE
Parent terms: is a porokeratosis
